Curated Gene Ontology annotations of one organism
Evidence codes: ISS sequence or structural similarity

mitochondrial inner membrane (cellular component, GO:0005743)
- MT-CYB (Cytochrome b): located in, ISS

Organism: Noctilio albiventris
